# Trisomy 18 Syndrome

Organism: Homo sapiens
Source: DisGeNET, all sources
Class: Disease or Syndrome

Score 0.1 to 0.3 (1):
PAPPA

Score below 0.1, mostly text-mined (46):
AFP, BCL2, IGH, BCL6, ADAM12, MALT1, AFA, ANPEP, BIRC3, APOA1, APOE, CD38, CDC25C, CGA, CGB3, DCC, FPR1, FUT1, GH1, GHR, HTC2, IGHG3, KCNMA1, CD200, MTHFR,
MYC, NEUROD2, NOTCH1, PAEP, SERPINB2, PGF, SERPINB5, RPL17, TERC, TP53, TTC3, ZFY, VAPA, CKAP2, LGALS13, CHD7, CNDP2, RETN, CGB5, CGB8, APCDD1

UMLS: C4317091
